regulation of mRNA splicing, via spliceosome
Drosophila melanogaster, Gene Ontology annotations

Any process that modulates the frequency, rate or extent of mRNA splicing via a spliceosomal mechanism.

Identifier: GO:0048024
Synonyms: regulation of nuclear mRNA splicing, via spliceosome
Parent terms: is a regulation of RNA splicing; is a regulation of mRNA processing
Regulates: regulates mRNA splicing, via spliceosome
Child terms with annotated genes: regulation of alternative mRNA splicing, via spliceosome (93); negative regulation of mRNA splicing, via spliceosome (2); positive regulation of mRNA splicing, via spliceosome (3)
Aspect: biological process
Evidence codes: IBA biological aspect of ancestor; IDA direct assay; IMP mutant phenotype; TAS traceable author statement

Genes annotated directly (9):
- asf1 (anti-silencing factor 1): involved in, IMP PMID:15937219
- B52 (B52): involved in, IMP PMID:15937219
- Hrb27C (Heterogeneous nuclear ribonucleoprotein at 27C): involved in, IMP PMID:15937219
- Pep (Protein on ecdysone puffs): involved in, IMP PMID:15937219
- Psi (P-element somatic inhibitor): involved in, IMP PMID:15937219
- Tnpo-SR (Transportin-Serine/Arginine rich): involved in, IDA PMID:12134081
- U2af38 (U2 small nuclear riboprotein auxiliary factor 38): involved in, IDA PMID:9632785
- U2af50 (U2 small nuclear riboprotein auxiliary factor 50): involved in, IDA PMID:9632785
- vir (virilizer): involved in, TAS PMID:11156988

Genes annotated directly: involved in, IBA (5):
- HnRNP-K (Heterogeneous nuclear ribonucleoprotein K)
- how (held out wings)
- Pitslre (pitslre)
- Son (Son RNA binding protein)
- Srrm1 (Serine-arginine repetitive matrix 1)

Complexes and other annotated entities (1):
- U2 small nuclear ribonucleoprotein auxiliary factor complex: involved in, IDA PMID:9632785

Further genes annotated to more specific terms (85):
SC35, nsr, CG10384, CG4896, Rbp1, snRNP-U1-70K, Lsm11, CG14641, CG11454, fl(2)d, Hrb87F, tst, dom, Prp16, sqd, pps, Rm62, qkr58E-2, qkr54B, CG2926, Doa, bru1, obe, Dbp45A, Mettl14,
Sxl, CG4119, Brr2, Rsf1, qkr58E-3, tra2, Sf3a1, nito, mod, CG15747, mbl, Prp19, CG4021, Prp39, Hrb98DE, hfp, Rbfox1, CG10418, snf, fand, bru3, Srp54, Rrp5, CG7879, CG3927,
Spf45, snRNP-U1-C, x16, Caper, trv, salm, CG14230, Mettl3, CG11360, lark, pea, ps, mub, Rbp1-like, SF2, crn, CG6999, Spf30, Saf-B, bru2, CG34354, ssx, CG10445, eIF4A, LSm-4,
maca, Rox8, Cpsf6, Ythdc1, qkr58E-1, Flacc, Hakai, Prp6, Prp5, Hel25E
